Organism: Homo sapiens
Source: Harmonizome dataset HuGE Navigator Gene-Phenotype Associations
Set type: phenotype
Association: gene-phenotype associations by automated GWAS curation
Measurement: genetic association by text-mining

Genes (9):
GHR, NR3C1, PRKAR1A, AIP, CDKN1B, MEN1, CDKN2C, FGFR4, HSD11B1

Gene set: Pituitary ACTH Hypersecretion
